Organism: Homo sapiens
Source: Harmonizome dataset GO Biological Process Annotations 2025
Set type: biological process
Association: gene-biological process associations from curated gene annotations
Measurement: association by literature curation

Genes (8):
- SSNA1 (SS nuclear autoantigen 1)
- NLGN1 (neuroligin 1)
- PHACTR1 (phosphatase and actin regulator 1)
- LRP2 (LDL receptor related protein 2)
- ROCK1 (Rho associated coiled-coil containing protein kinase 1)
- CHRFAM7A (CHRNA7 (exons 5-10) and FAM7A (exons A-E) fusion)
- PTN (pleiotrophin)
- ZNF365 (zinc finger protein 365)

Gene list: neuron projection arborization
Link: http://amigo.geneontology.org/amigo/term/GO:0140058
